Organism: Homo sapiens
Source: Rat Genome Database disease ontology annotations
Evidence codes: IAGP association of genotype and phenotype

Genes annotated directly (1):
- CDK5 (cyclin dependent kinase 5): IAGP from ClinVar; IAGP from OMIM; IAGP from ClinVar PMID:25741868; 1 more

Disease: lissencephaly 7 with cerebellar hypoplasia
A lissencephaly characterized by lack of psychomotor development, facial dysmorphism, arthrogryposis, and early-onset intractable seizures resulting in death in infancy that has material basis in homozygous or compound heterozygous mutation in the CDK5 gene on chromosome 7q36.1.
Identifier: DOID:0112231
Synonyms: CDK5-RELATED CONDITION; LIS7
Parent terms: is a lissencephaly; is a autosomal recessive disease; is a cerebellar hypoplasia
